Gene set: gout
Species: Homo sapiens
Database: Harmonizome dataset GeneRIF Biological Term Annotations
Description: Hereditary metabolic disorder characterized by recurrent acute arthritis, hyperuricemia and deposition of sodium urate in and around the joints, sometimes with formation of uric acid calculi. (Experimental Factor Ontology, EFO_0004274)
Set type: biological term
Association: gene-biological term associations from literature-supported statements describing functions of genes
Measurement: association by literature curation

Genes (40):
ABCG2, ADRB3, ALPK1, CARMIL1, CST3, CTSB, CXCL16, CXCL8, GCKR, HNF1B, HPRT1, IL10, IL12B, IL18, IL1B, IL4, IL6, KDR, LRP2, MAOA, NLRP3, P2RY6, PKD2, PON1, PRKG2,
PRPS1, PRPS2, RELA, S100A8, S100A9, SLC17A1, SLC22A11, SLC22A12, SLC2A9, TEC, TGFB1, TLR4, TNF, TRPM2, UMOD
